Organism: Homo sapiens
Source: Enrichr library TISSUES Experimental 2025
Set type: genes or proteins expressed in a tissue or cell type
Resource: https://tissues.jensenlab.org/Search

Genes (1056):
RTP5, LMAN1, ADGRF4, NYAP2, KIF3B, DDX42, SLC6A16, NSUN2, SEMA3G, MDC1, FMN1, NODAL, PRPF6, SMCO2, NUP98, RNF20, CABYR, LGI3, TRIM7, DDX39B, NHLH1, KRT12, KPNA1, USP21, UBXN1,
RAB11A, NFKBID, NRTN, GPR152, ADAMTS14, SDF4, SPARC, NUPR1, TDRKH, CCRL2, CUL3, KIF3A, PCMTD2, COPS4, FGF17, TMEM114, KPNA2, APOH, EIF2S1, GARIN1B, TNFRSF1A, BUB1, CLPSL2, KRT31, TVP23A,
KRT1, PPIB, DDX23, SRRM2, PSPC1, PRRC2A, KRT2, PRAME, CDC42BPA, HPDL, NUCKS1, KCND1, BLCAP, C1QL2, KHDRBS1, SPECC1L, RFPL1, GSPT1, DYNLT5, PNRC2, ECHS1, ATXN10, RHOC, DEAF1, MAGED2,
SRRT, PPP4R1, H2BW2, HDAC2, ADGRG3, NAP1L1, KRTAP3-3, ERLIN1, ZNF280A, APOA5, RBM5, NUMA1, HTR1D, C4BPB, ASCL4, CREBL2, MICB, PPP4R3A, GABRA4, EFTUD2, SPDYC, PIWIL2, RPL5, RRN3, TSPAN5,
VPS35, OXER1, NXPE4, CERT1, SF3A1, LRTOMT, NCAN, ZCCHC14, ANO9, CYB5R3, H1-1, SLMAP, PCYT2, GJB2, UPK1B, ILF2, ZNF488, PSMD2, MTREX, DHX16, TLCD2, SUGP2, GLYATL2, YBX3, LAPTM4B,
OR10Q1, ASXL2, GABRR2, SF3A3, KRT37, CAPZB, XDH, OR2K2, AQR, SFTPA2, SHTN1, OR6K3, MYF5, HNRNPF, FAM13B, PLSCR5, RHBDL1, FLOT1, WEE2, CHMP2A, RALGPS2, WAPL, WDR82, TLX3, SFMBT1,
ACSL3, RRM1, TAF15, MEP1A, PPP1R8, BEND6, PPP1R7, CATSPERZ, SERF1B, POGZ, SIM2, KERA, OR1S1, SH3BP1, ZNF217, TM9SF3, HLTF, GK2, HTR1E, FSCN2, U2SURP, IDH3A, SHCBP1L, F2RL1, KRT3,
ZNF165, GIT2, KCNK1, SETD3, MAP4, DCTN2, CYP21A2, CWH43, LHFPL5, ATG3, MIOS, CAVIN3, RTP3, APOL5, OR4D5, RPL6, MYOD1, CPXM2, GFM1, KPNB1, HNRNPU, AARS1, PSMC2, SLURP1, GOLGA4,
TDRD6, DNAJA2, ARHGAP5, HCRT, KRT28, KANK2, WARS1, RGPD2, KRT77, DNAJC2, LKAAEAR1, APMAP, ZMYM2, CKAP5, KHSRP, FOXH1, PCBP1, CUL4A, USP44, RALY, AHSA1, FAM86B2, HBG2, PCSK9, RGS9BP,
ABCF1, OVCH1, DDX20, HSD17B6, FNDC3A, HACD3, EVPLL, URI1, PRR13, ATAD2, TNPO1, NUP50, IDH1, AADACL2, MAG, MS4A14, NLRP12, PATE2, CCDC42, JAZF1, SPRY3, NAE1, VRK1, KRTAP23-1, CEP250,
PRR23C, NDRG1, TAS2R60, TKTL1, DHX9, KRT6A, DLGAP5, CTNNA1, PABPC1, RTN4R, OR6B1, UCN, NFE2L1, CCNP, SF3B3, S100A13, SLC9A4, RTP2, SMARCC2, MDH2, TOP2A, SHE, EIF3F, CYP27C1, PCID2,
CCAR1, PRL, ANGPTL1, SEC11A, RUVBL2, HNRNPK, ALDH9A1, CNTN5, DNAJA1, SPDL1, KRT16, UIMC1, SAFB, ATP13A4, VAT1, PRR7, DYNC1LI2, MRGPRE, KRT36, RBM44, KCTD8, SOD1, EFNA2, IRX6, PDE6A,
FUBP1, PBRM1, PLA2G10, NAA80, CCIN, RFPL4AL1, ATIC, ARL4A, PRRG3, EXOC5, ILF3, PLA2G4D, HDGFL3, MARCHF8, RTP4, OAZ1, NRM, VPS26A, KRT6C, TSPAN32, QARS1, TMPRSS13, CCPG1, CANX, RIPPLY2,
GPR173, OR1K1, SEZ6L, TTC21A, CYB5R2, OR56B4, LRRC53, SEPTIN14, LYAR, PPP6R1, KRT27, UBA2, RSL1D1, CRIPTO, SNX20, HDGF, SNAI3, RAB25, DSTN, CAB39, LRPPRC, OR10G3, ZBED11, CASP14, PCCB,
SEC63, CMAS, KRT78, SLC4A9, RNF19A, CAPRIN1, ADNP, CNN1, NKAIN3, SP7, USH1G, SUPT16H, ATP1B1, ATP5ME, RPS18, TMEM132D, XRCC6, ITIH2, NPIPA5, ARID2, OIT3, KCNG4, PCSK4, SLC22A24, CAMK1G,
MC5R, MED13L, SRSF6, OCIAD1, GPR62, TARP, HNRNPA2B1, SERPINB6, LARP1B, VNN2, KRT84, MARVELD3, CCKBR, CYP11A1, CDH8, ZNF837, DPM1, LAP3, ZBTB44, FKBP5, CSE1L, MORN2, RTN4, PAM16, HNRNPM,
COX6B2, LRPAP1, TAGLN2, GABRB1, TRIP12, MTMR2, STMN1, TMEM167B, DQX1, GKAP1, TMBIM4, SLC6A20, KCNC2, TP53INP1, NFS1, ATP6V1C1, ZNF467, DEFB130B, TLN1, SAE1, CBX5, SLC50A1, RANGAP1, TP53TG3F, OXSR1,
CLRN1, IER3, USP9X, RAB26, NKX6-3, YBX1, PPP1R36, PCARE, CDSN, SREBF2, CLTC, GOLGA8G, PRDM8, HSP90AA1, IAH1, XKRX, RASGRP4, ELAVL1, OR11H1, OR10S1, BMP3, CCT3, SLC38A4, PLAAT2, AHCY,
NONO, ADAMTS20, THYN1, GCM2, MS4A10, ADAT3, AMTN, HNRNPH3, ATRAID, SLITRK3, HSPA1B, HADHA, SMTNL1, PLK2, EIF3CL, CD160, CFAP298, OR1S2, ATP6V1B2, ZMYND12, NECTIN3, HNRNPA1L2, PBK, LRIT2, USP11,
VIM, DYNC1H1, TSG101, H1-0, RPS7, TTC12, KRTAP21-1, MTMR4, CALHM3, KCNJ6, FBN1, CABP5, PTGIR, ALKBH5, DACT2, MRAP, COPRS, TMT1A, CYP51A1, GAPT, NDUFA10, CCT7, CLPX, GLIS1, TMEM235,
DDX24, ZNF497, TMEM233, LGI1, PLET1, ANP32B, GDI2, HSPA8, USP39, SRRM1, HARS1, CORO1C, SMARCA4, LINGO4, N4BP3, HNRNPL, H2AP, PTCD3, NPEPPS, ZNF80, IL36RN, ARGLU1, TREML4, LRP8, USO1,
FFAR3, FKBP3, GSTA5, RABGAP1, INTS3, PAF1, MOK, CEP43, CLRN3, H3-5, SQSTM1, XRN2, RNF17, CLPTM1, NME2, FJX1, OR51G1, NMRK2, NPM1, RAB18, FOXB1, RPS4X, TSSK6, ENDOV, OTOR,
DNAJB1, PSME3, ECPAS, KCNJ10, SGO2, NOXO1, SLC25A3, LRRTM1, BRS3, GARS1, FIP1L1, ADAM29, BEX3, OCRL, PRKACG, SLC38A5, ZMAT4, SNRNP200, MS4A6A, GTF2I, DHX38, SEPTIN10, CHI3L2, DHX36, SPAG9,
PITPNB, HBZ, RBM12, FEM1B, BIRC6, HMGCR, NELFCD, CACNG7, SYT17, FAM3D, RAP1B, ENTPD8, EIF3L, KCNK16, MRGPRD, SPESP1, LGSN, SEC23A, IFT81, RTRAF, KRT26, NOBOX, UBTF, VCL, CACNG1,
CDK1, ABHD16A, TMEM252, MYEOV, AREL1, HSPA9, PSMD11, SLC10A4, KCNK17, PSMB1, ALYREF, AADACL4, LANCL1, SECISBP2, NPIPA9, OR2AK2, ECH1, QKI, DNAJC22, MCEMP1, MGAT4D, CTSD, PPIAL4A, NUP93, PIP4K2B,
FKBP8, PDCD7, PTBP1, RAB2A, KCNJ1, AKAP8L, CENPT, IFT122, KRT4, RFPL4A, C1QL3, DCAF6, DLL3, GARIN6, MAGED1, USP8, CCER1, LOC100288966, PDCD6IP, SART3, RPS19, KLRC4, ZNF544, EXOC3, VMO1,
FOXN1, YBX2, MLEC, KCNQ3, OAT, SIN3A, SRSF1, CARMIL1, MTCH1, NEFM, SMARCA2, MNS1, TBX10, ENAH, APOE, MMS19, SLC35A4, PPA1, CBR1, PRKAR1A, KTN1, PSMC5, PRR23B, TMEM151A, TG,
PROKR2, NDUFB10, CYP17A1, RAET1E, PAFAH1B1, OR8U3, TOMM34, GOLGA8F, PHACTR3, SAMD7, LYPD2, FOLH1, RPS8, OR51F2, ZRANB2, RPS10, MPHOSPH8, CXCR2, PSMB11, KRT79, KRT6B, IL15, HSPA5, FAF2, GLG1,
KRTAP3-2, CTXN2, MS4A8, IL25, AP1B1, SLC3A2, FITM1, HBD, RGPD5, SMARCE1, ZDHHC19, HUWE1, TMC3, CARD14, NR2E1, SCGB2A1, DCTN1, KPNA6, MAP1S, PRR32, S100Z, MMP1, TM4SF5, F7, KIF2C,
SMIM34, PRKDC, GLOD5, SMCHD1, KRT14, HSPA4L, HSPB6, PMPCB, ASTL, CATSPERE, MSGN1, DAZAP2, TAF13, DDAH2, PSME4, SAFB2, DPRX, PLEKHS1, ACE2, POLR2B, RNF214, RBM26, SF3B2, SAMD8, FSD2,
TAS2R42, CDC42BPB, ACRBP, GLRX3, DDX46, GTF3C1, SMARCD2, VCP, TAAR1, CIRBP, MIOX, RNF19B, FUS, GSTA1, PRSS8, LACTB2, FFAR4, EEF2, IL22RA2, CCAR2, SPDYE3, BCAS2, CST9, NUB1, SMC3,
SCRG1, FBXL5, PRPSAP1, AKIRIN1, RSPH10B, IFNB1, GPR139, DAPP1, SNAPC3, MTOR, NPIPA8, SCARB2, FDFT1, LEMD3, OTOS, CCT5, FUBP3, EIF4G3, LHX5, OR1B1, SERBP1, FABP1, GOLGB1, PNLIPRP3, CASP5,
PRDM12, MARCHF10, ATP5F1A, ADIPOR1, RANBP3, GSTA2, HSPA1L, BARHL1, RAN, RBM14-RBM4, ACAA2, TLR9, KLHL14, CCT4, FANCI, TPP2, ZNF638, KRT38, UAP1, HNRNPA3, HMGB1, NUP205, LENEP, H2AC12, AGBL1,
FAM53C, ARFGEF2, MAGEB5, ARCN1, TUFM, KLF10, BCL2L10, GPRIN2, GRPEL1, OTOL1, YWHAZ, KRT71, KIF25, ANKRD34C, ZC3H18, HNRNPAB, PEBP1, KLF11, RTF1, GOT2, SSRP1, DEFB126, HS3ST3A1, GBGT1, APPBP2,
OLA1, PSMC1, KIF2A, WDR5, HNRNPH2, OR4C3, OR6C6, ZNF843, LZTFL1, KHDC3L, NR1H4, TBX5, DNMT1, RHOXF2, KCTD12, THSD7B, CLEC4C, ATP6V1A, OR2M4, HSF4, STK31, WDR35, PNRC1, PRMT5, PLGLB2,
TAGLN3, RAD21, FAM181A, PRR33, TBL2, TRAP1, BCAP29, RACGAP1, IFIT1B, TMPRSS11B, ADGRE3, KIF5C, YTHDC1, GPR21, RFWD3, CPSF7, COLEC10, HBE1, PGRMC1, ACTL6A, OR8S1, GFPT1, AMN, SLC26A1, NAP1L4,
IQCK, MS4A6E, SMIM10, GSG1, PPM1G, JKAMP, CCDC7, HSP90AB1, NOP56, CRKL, GLYATL3, TARDBP, PRPSAP2, DRD1, CPSF2, IDI1, ACADM, OR51M1, USP7, G2E3, NUDC, IPO11, SLC52A2, PROK1, UCN3,
THRAP3, ACSS1, KRTAP22-2, APPL2, SUPT5H, ATP1B4, DDX4, WNK1, SPARCL1, DNAJB11, ARL8B, CABP7, CCDC47, TOPBP1, HSP90B1, CMTR1, NPSR1, CACYBP, HS3ST3B1, KRT25, GSTA4, TMEM167A, SMC6, HSPA1A, COL6A3,
ERP29, CHD4, UQCRFS1, CALHM1, DEPP1, HAL, OR10A7, STX18, GTF3A, ERV3-1, DUSP22, SESTD1, SCAP, CBX1, ST13, TNXB, PKM, DDX17, CDC37, AKIRIN2, IFNL3, PAX4, LDHAL6B, UBA3, CPSF6,
EDAR, S100A12, NDUFA8, RSRC2, NUP155, MRGPRG, SRSF9, UBE4A, OTX2, EDA, CEP70, DEK, DCC, MTA2, NTNG2, H1-6, CIRSR, AK2, EXOC1, SAMD15, AP3D1, RBM22, UNC93A, FXR1, CXXC5,
RFPL2, RPN2, PNN, USP5, AKR1B15, ASMT, AP1G1, LARP4B, KHDRBS2, SCN1A, SCGB2B2, MRPL34, FXR2, INSYN2B, HNRNPD, BCLAF1, SARNP, DHCR24, EIF3M, KANSL3, EIF5, DRP2, G3BP1, CRHBP, HMX2,
EXOC7, AHCYL1, OAZ3, CCR9, CEBPZ, ATL3, TRAPPC8, MMP10, VAPA, NELFA, ABCG5, AHCTF1, BRD2, RBBP8NL, SRI, PMCH, TPI1, IRS4, AKAP12, SBNO1, GART, GNPAT, LRG1, DDB1, RANBP1,
NAA60, PABPC3, FAM220A, KARS1, CCDC188, DHCR7

Gene set: TESTIS
